GO term: cobalamin binding
Species: Pseudomonas aeruginosa PAO1
Database: Gene Ontology annotations
Description: Binding to cobalamin (vitamin B12), a water-soluble vitamin characterized by possession of a corrin nucleus containing a cobalt atom.
Identifier: GO:0031419
Synonyms: vitamin B12 binding
Parent terms: is a vitamin binding; is a tetrapyrrole binding; is a heterocyclic compound binding
Aspect: molecular function
Evidence codes: IEA electronic annotation

Genes annotated directly: enables, IEA (4):
nrdJa, eutB, PA4025, metH
